Organism: Homo sapiens
Source: Harmonizome dataset HMDB Metabolites of Enzymes
Set type: metabolite
Association: protein-metabolite associations by manual literature curation
Measurement: association by literature curation

Genes (11):
UGT2B15, UGT2B7, SOAT1, SLCO1B1, ABCC2, UGT1A3, ABCB1, NPC1L1, UGT1A1, ANPEP, CYP3A4

Gene set: Ezetimibe
A beta-lactam that is azetidin-2-one which is substituted at 1, 3, and 4 by p-fluorophenyl, 3-(p-fluorophenyl)-3-hydroxypropyl, and 4-hydroxyphenyl groups, respectively (the 3R,3'S,4S enantiomer). (Chemical Entities of Biological Interest Ontology, CHEBI_49040)
Link: http://www.hmdb.ca/metabolites/HMDB15108
